Organism: Danio rerio
Source: FishEnrichr library GO Biological Process GeneRIF Predicted zscore
Set type: genes predicted for the term from their co-expression with genes already linked to it

Genes (95):
actn2b, adgra2, ahr2, amotl2a, aqp8a.1, avpr1aa, bmp10, cav1, cavin1b, ccdc80, cdh5, dll4, dusp6, dysf, ednraa, egfl7, eng, epas1b, ephb4a, ephb4b, erg, esama, fbn3, fermt2, flt1,
flt4, foxc1a, frem1b, gas6, gata4, gata5, gna12a, heg1, hmcn2, hspb7, hspg2, igf2b, igfbp6b, il6st, itga5, jam3b, kank3, kcnh6a, kdm6ba, kdr, kdrl, klf6a, krt8, lamb1a, ldb2a,
ldb3a, lrp5, lrrc39, ltbp3, macf1a, mcamb, mef2ca, mical2a, mmp15b, msrb3, myh10, myo18ab, myo1cb, myo1ea, net1, nkx2-5, notch1b, nppa, piezo1, popdc1, popdc2, ppp2r3a, prdm5, quob, rhoua,
rnf207b, robo4, rock2a, sox18, sox7, stat3, tbx20, tgfb2, tgfb3, tie1, tjp1a, tll1, tmem88a, tnnt2a, tpm4a, trpv4, unc45b, vclb, vgll4b, wwtr1

Gene list: cell-cell signaling (GO:0007267)
